# PIM2 (Pim-2 proto-oncogene, serine/threonine kinase)

Organism: Homo sapiens
Source: KEA3, Cheng.PPI library
Content: binding partners compiled by Cheng and colleagues

Interacting proteins (11):
- ATXN1 (ataxin 1)
- SOCS1 (suppressor of cytokine signaling 1)
- HNRNPH3 (heterogeneous nuclear ribonucleoprotein H3)
- RPL21 (ribosomal protein L21)
- FBH1 (F-box DNA helicase 1)
- GSK3B (glycogen synthase kinase 3 beta)
- BAD (BCL2 associated agonist of cell death)
- RFXAP (regulatory factor X associated protein)
- NDUFB8 (NADH:ubiquinone oxidoreductase subunit B8)
- IKBKG (inhibitor of nuclear factor kappa B kinase regulatory subunit gamma)
- CUTC (cutC copper transporter)
